exfoliation syndrome
Xenopus tropicalis, Alliance of Genome Resources disease annotations

A phacogenic glaucoma that is characterized by open-angle glaucoma related to deposition of extracellular fibrillar material in anterior segment structures, which blocks aqueous fluid outflow, raises intraocular pressure, and leads to eventual optic nerve atrophy and visual field loss. Exfoliation syndrome has symptom progressive decreased vision, especially peripheral vision. Exfoliation syndrome is caused by age-related deposition of fibrillar material in anterior segment structures.

Identifier: DOID:13641
Synonyms: exfoliation glaucoma; exfoliation syndromes; Exfoliative Syndrome; exfoliative syndromes; Glaucoma Capsulare; LOXL1-RELATED CONDITION
Parent terms: is a phacogenic glaucoma; is a syndrome; is a iris disease
Evidence codes: IEA electronic annotation

Associated genes (16):
- acvr1 (activin A receptor type 1): implicated via orthology, IEA based on ACVR1 (Hsa)
- apoe (apolipoprotein E): implicated via orthology, IEA based on APOE (Hsa)
- cav1 (caveolin 1): implicated via orthology, IEA based on CAV1 (Hsa)
- clu (clusterin): implicated via orthology, IEA based on CLU (Hsa)
- edn1 (endothelin 1): marker via orthology, IEA based on EDN1 (Hsa)
- eln1 (tropoelastin 1): marker via orthology, IEA based on ELN (Hsa)
- gstm1 (glutathione S-transferase mu 1): implicated via orthology, IEA based on GSTM1 (Hsa)
- gstt1 (glutathione S-transferase theta 1): marker via orthology, IEA based on GSTT1 (Hsa) | implicated via orthology, IEA based on GSTT1 (Hsa)
- loxl1 (lysyl oxidase like 1): implicated via orthology, IEA based on LOXL1 (Hsa), Loxl1 (Mmu); IEA based on LOXL1 (Hsa) | marker via orthology, IEA based on LOXL1 (Hsa)
- lyst (lysosomal trafficking regulator): implicated via orthology, IEA based on Lyst (Mmu)
- mmp1 (matrix metallopeptidase 1): implicated via orthology, IEA based on MMP1 (Hsa)
- mmp9.2 (matrix metallopeptidase 9 gene 2): implicated via orthology, IEA based on MMP9 (Hsa)
- optn (optineurin): implicated via orthology, IEA based on OPTN (Hsa)
- pon2 (paraoxonase 2): marker via orthology, IEA based on PON1 (Hsa)
- sod2 (superoxide dismutase 2): marker via orthology, IEA based on SOD2 (Hsa)
- stra6 (signaling receptor and transporter of retinol STRA6): marker via orthology, IEA based on STRA6 (Hsa)
